Organism: Mus musculus (genes given as human orthologs)
Source: Harmonizome dataset MPO Gene-Phenotype Associations
Set type: phenotype
Association: gene-phenotype associations from phenotyping studies of knockout mice
Measurement: association by various assays depending on phenotype

Genes (12):
MUC1, FOXQ1, SLC26A9, CHRM3, PRKG2, KCNE2, HRH2, PTGS1, SYTL2, CHRM5, NOS2, CPE

Gene set: decreased digestive secretion
reduction in the production and/or release of a physiologically active substance (usually but not exclusively in liquid form) from a cell or a gland of the digestive system (Mammalian Phenotype Ontology, MP_0000505)
Link: http://www.informatics.jax.org/searches/Phat.cgi?id=MP:0000505
